GO term: positive regulation of homophilic cell adhesion
Species: Canis lupus familiaris
Database: Gene Ontology annotations
Description: Any process that activates or increases the frequency, rate or extent of homophilic cell adhesion.
Identifier: GO:1903387
Synonyms: up regulation of homophilic cell adhesion; up-regulation of homophilic cell adhesion; upregulation of homophilic cell adhesion
Parent terms: is a positive regulation of cell-cell adhesion; is a regulation of homophilic cell adhesion
Regulates: positively regulates homophilic cell-cell adhesion
Aspect: biological process
Evidence codes: IEA electronic annotation

Genes annotated directly (1):
- PTPN23 (protein tyrosine phosphatase non-receptor type 23): involved in, IEA
